Simultanapraxia
Homo sapiens, Human Phenotype Ontology gene annotations

A subset of motor impersistence, defined as the inability to perform more than two of the simple voluntary acts simultaneously, such as closing the eyes and protruding the tongue.

Identifier: HP:0040201
Parent terms: is a Motor impersistence

Genes with this phenotype in their diseases (1):
- PRNP (prion protein (Kanno blood group)): Huntington disease-like 1 (ORPHA:157941, occasional)
